# (S)-Salsolinol

Organism: Homo sapiens
Source: Probes & Drugs

Targets (8):
- CYP2C9 (cytochrome P450 family 2 subfamily C member 9): biochemical pActivity 4.8
- KDM4E (lysine demethylase 4E): biochemical pActivity 4.95
- DRD2 (dopamine receptor D2): biochemical pActivity 5.3
- TGR: biochemical pActivity 4.35
- DRD3 (dopamine receptor D3): biochemical pActivity 6.3
- FFP: biochemical pActivity 4.45
- HSD17B10 (hydroxysteroid 17-beta dehydrogenase 10): biochemical pActivity 5.9
- HIF1A (hypoxia inducible factor 1 subunit alpha): biochemical pActivity 5.7
